Organism: Homo sapiens
Source: ChEA3 tissue library, hematopoietic
Content: genes co-expressed with the factor in samples of this tissue

Co-expressed genes (300):
KMT2D, POLR2A, SRRM2, PRR12, ATXN2L, HNRNPUL1, HNRNPUL2-BSCL2, PRRC2A, HCFC1, CIC, POM121, CNOT3, NEURL4, MYH9, KDM5C, NCOR2, MTA1, PCNX3, RAI1, PPP6R1, MAZ, INTS1, ACTN4, ANAPC2, SBF1,
MARK2, ERF, ILF3, ATP2A2, KHSRP, SCAF1, RP11-958N24.1, PTBP1, ARHGEF2, DNM2, DCAF15, PKD1P1, EIF4G1, REXO1, NOP9, SF3A1, CHD3, NDOR1, SF3A2, DOT1L, PPP1R9B, CLASRP, TELO2, SF1, TNRC18,
HNRNPUL2, HNRNPL, INPPL1, POM121C, NOTCH1, RP11-1212A22.1, FBXL19, NUMA1, TMEM259, SNRNP70, FUS, GRK2, PBX2, SAFB, CLPTM1, BLTP2, GNB1, U2AF2, TAF15, PHRF1, ZNF777, RAPGEF1, CSNK1G2, BRD2, IKBKGP1,
LMNB2, NOP53, CICP14, ACIN1, ZMIZ2, CTC-281F24.5, EEF2, TRAF7, BAG6, CEP131, UBTF, ZNF768, ATN1, SCRIB, PTPN23, LENG8, FBRSL1, GANAB, CLCN7, SYNGAP1, FBRS, SMARCA4, ZNF865, SART1, SENP3,
SREBF2, WDTC1, CLSTN1, MAPK8IP3, ZBTB12, GSK3A, MTA2, SEPTIN9, ZNF598, PFKL, ATP2A3, ARHGDIA, HUWE1, PRPF8, CHERP, NUTM2D, TRIM28, DYNC1H1, NUTM2A, RAVER1, LMNB1, ARHGAP35, ZMIZ1, AKT1, NACC1,
CCAR2, ZNF316, PPP1R12C, SEC16A, PIEZO1, NRROS, INPP5D, ARHGEF1, EIF4H, MYO18A, USP19, MSN, NUP210, SYMPK, ATP1A1, FZR1, AP3D1, PPAN-P2RY11, SBNO2, KCNAB2, YBX1, RP4-816N1.8, TTYH3, UBA1, HNRNPM,
KLF16, DAZAP1, MEF2D, UBALD1, FLNA, BTBD2, CLUH, PRRC2B, NELFB, TLN1, CAPN15, AC005943.2, CBFA2T3, ARHGAP33, DDX54, DGKZ, MTOR, MKI67, ATP13A1, PNPLA2, PRPF19, USF2, MYO9B, SUN2, ZNF646,
DDX17, PI4KA, DDX39B, HNRNPK, GTF2I, ZDHHC8, UPF1, PLEKHM2, RALY, KDM6B, HMGA1, SRRT, NUTM2B, TBC1D9B, CPSF7, LRP5, LRCH4, EWSR1, MTSS2, PKN1, MBD6, SMARCD1, ATXN7L3, CICP16, PLXND1,
ABHD17A, HSF1, PSMD3, ELF4, SH3BP5L, RASGRP2, PNPLA6, HNRNPA2B1, SMARCB1, HDAC10, RPL23AP42, GATAD2A, CPSF1, RAB35, GRAMD4, UNC13D, ABHD16B, MAML1, MAP7D1, PCBP1, LARP1, LTB4R2, RTEL1, PPP3R1, CSK,
TET3, WAS, GIT1, RPS17, PACS1, INO80E, SKI, TLE5, ZC3H7B, TAOK2, SUPT6H, SEC61A1, SDF4, WASH5P, DNMT1, RASA3, HNRNPA0, UBR4, CSNK1D, WDR5, FAM53B, FURIN, HDGF, NSD1, AP1B1,
ARID1A, CHMP4B, CALM3, NUCLEOLIN, REPIN1, EIF4G2, DOCK2, LIG1, ARHGAP45, MLLT6, ANP32A, TCF20, DYNLL2, GNAI2, FSCN2, FMNL1, DLG4, TSC22D4, WDR82, PABPC1, PLEC, ZDHHC3, CHST11, CARM1, TPT1,
P2RY4, CHPF2, SLC7A1, ARFGAP1, LMF2, ATAD3A, MGAT4B, NBEAL2, APH1A, ARHGAP4, KMT2B, KIFC1, CALR, FLII, SPN, OGFR, DHX38, NSMF, ISY1-RAB43, RAB5C, LEMD2, DLST, ACTR2, YWHAG, SLC7A5

Transcription factor: SRCAP (Snf2 related CREBBP activator protein)
